enucleate erythrocyte differentiation (GO:0043353)
Rattus norvegicus, miEAA, GO Annotations indirect mature

microRNAs (5):
rno-miR-7a-5p, rno-miR-34a-5p, rno-miR-7b, rno-miR-93-5p, rno-miR-106b-5p
